Organism: Rattus norvegicus
Source: Rat Genome Database disease ontology annotations
Evidence codes: IEP expression pattern; ISO sequence orthology; ISS sequence or structural similarity

Genes annotated directly (15):
- Atp1a1 (ATPase Na+/K+ transporting subunit alpha 1): ISO from CTD PMID:23416519
- Atp2b3 (ATPase plasma membrane Ca2+ transporting 3): ISO from CTD PMID:23416519
- Cacna1d (calcium voltage-gated channel subunit alpha1 D): ISO from CTD PMID:23913001
- Cacna1h (calcium voltage-gated channel subunit alpha1 H): ISO from ClinVar PMID:25741868
- Cftr (CF transmembrane conductance regulator): ISO from ClinVar PMID:1284541
- Clcn2 (chloride voltage-gated channel 2): ISO from ClinVar PMID:25741868; ISO from CTD PMID:29403012
- Cybb (cytochrome b-245 beta chain): IEP PMID:16373592
- Cyp11b1 (cytochrome P450, family 11, subfamily b, polypeptide 1): ISO PMID:1731223
- Cyp11b2 (cytochrome P450, family 11, subfamily b, polypeptide 2): ISO from CTD PMID:11085685
- Cyp11b3 (cytochrome P450, family 11, subfamily b, polypeptide 3): ISO from CTD PMID:11085685
- Drd2 (dopamine receptor D2): ISS from MouseDO
- Hsd11b2 (hydroxysteroid 11-beta dehydrogenase 2): ISO from ClinVar PMID:17576681
- Nr3c1 (nuclear receptor subfamily 3, group C, member 1): ISS from MouseDO
- Ren (renin): ISO PMID:15080782
- Serpina1 (serpin family A member 1): IEP PMID:15475529

Further genes annotated to more specific terms (15):
- Armc5 (armadillo repeat containing 5)
- Bsnd (barttin CLCNK type accessory subunit beta)
- Casr (calcium-sensing receptor)
- Clcnka (chloride voltage-gated channel Ka)
- Clcnkb (chloride voltage-gated channel Kb)
- Gcgr (glucagon receptor)
- Gnas (GNAS complex locus)
- Hbb-bs (hemoglobin, beta adult s chain)
- Kcnj1 (potassium inwardly-rectifying channel, subfamily J, member 1)
- Kcnj5 (potassium inwardly-rectifying channel, subfamily J, member 5)
- Kdm1a (lysine demethylase 1A)
- Maged2 (MAGE family member D2)
- Satb1 (SATB homeobox 1)
- Slc12a1 (solute carrier family 12 member 1)
- Slc12a3 (solute carrier family 12 member 3)

Disease: primary hyperaldosteronism
An adrenal gland hyperfunction disease that results in the overproduction of aldosterone by the adrenal glands.
Identifier: DOID:446
Synonyms: aldosteronism; hyperaldosteronism; primary aldosteronism
Parent terms: is a adrenal gland hyperfunction
Child terms with annotated genes: familial hyperaldosteronism (4); ACTH-independent macronodular adrenal hyperplasia (4); glucocorticoid-remediable aldosteronism (3); Bartter disease (9); Primary Aldosteronism, Seizures, and Neurologic Abnormalities (1)
